# tyrosinemia

Organism: Homo sapiens
Source: Harmonizome dataset DISEASES Text-mining Gene-Disease Association Evidence Scores
Set type: disease
Association: gene-disease associations from automated text-mining of biomedical literature
Measurement: association by text-mining

An amino acid metabolic disorder that involves impaired break down of the amino acid tyrosine. (Human Disease Ontology, DOID_9275)

Genes (91):
FAH HPD TAT ALAD GSTZ1 AFP SLC25A13 HMGCL HGD ACADVL LMBRD1 ACADS NACC1 PTS MAT1A NEIL2 LCAT SPTA1 MMD NTHL1 LIG4 NEIL1 KRT12 TP63 UGT2B4
MDH2 PCCB MDH1 COL8A2 CPEB1 CHST6 MPG ALAS1 DGUOK TYR ALAS2 KRT3 GCLM NUMA1 CS UBIAD1 EN1 PPOX VSX1 GALK1 GBE1 B3GAT2 LIG1 FGD1 QDPR
SACS AHCY GNAS UNG NMT1 RPTOR UGT1A1 BTD SULT2B1 GLO1 REEP5 GSTM2 GCLC OTC UGT1A3 IVD EIF2S1 UGT1A10 TGFBI CAT GSN UGT1A8 UGT1A5 UGT1A4 UGT1A7
UGT1A9 CRYZ GPX5 OGG1 GPX4 XRCC6 LIG3 GPX1 PKLR PPP1R12A MPZ PKM GLUL PRKDC HPRT1 PMP22
